Alcelaphus lichtensteini: curated Gene Ontology annotations
Source: UniProt-GOA
Evidence codes: ISS sequence or structural similarity

mitochondrial inner membrane (cellular component, GO:0005743)
- MT-CYB (Cytochrome b): located in, ISS
